# dendrite morphogenesis

Organism: Xenopus tropicalis
Source: Gene Ontology annotations
Aspect: biological process
Evidence codes: IBA biological aspect of ancestor; ISS sequence or structural similarity

The process in which the anatomical structures of a dendrite are generated and organized.

Genes annotated directly (5):
- abitram (actin binding transcription modulator): acts upstream of or within, ISS | involved in, IBA
- btbd3 (BTB (POZ) domain containing 3): involved in, IBA
- ctnna2 (catenin alpha 2): acts upstream of or within, ISS
- map6 (microtubule associated protein 6): acts upstream of or within, ISS
- sdc2 (syndecan 2): involved in, IBA

Further genes annotated to more specific terms (2):
- ctnnd2 (catenin delta 2)
- dock10 (dedicator of cytokinesis 10)

Identifier: GO:0048813
Parent terms: is a neuron projection morphogenesis; part of dendrite development; part of cell morphogenesis involved in neuron differentiation
Child terms with annotated genes: dendritic spine morphogenesis (2)
